Organism: Homo sapiens
Source: Probes & Drugs

Targets (15):
- HRH1 (histamine receptor H1): biochemical pActivity 5.85
- HTR1A (5-hydroxytryptamine receptor 1A): biochemical pActivity 6.81
- HTR1B (5-hydroxytryptamine receptor 1B): biochemical pActivity 6.81
- HTR1D (5-hydroxytryptamine receptor 1D): biochemical pActivity 6.81
- HTR1F (5-hydroxytryptamine receptor 1F): biochemical pActivity 6.81
- HTR2A (5-hydroxytryptamine receptor 2A): biochemical pActivity 6.23; cellular pActivity 6.58
- HTR2B (5-hydroxytryptamine receptor 2B): biochemical pActivity 6.81
- HTR2C (5-hydroxytryptamine receptor 2C): biochemical pActivity 5.39
- HTR3A (5-hydroxytryptamine receptor 3A): biochemical pActivity 6.81
- HTR3B (5-hydroxytryptamine receptor 3B): biochemical pActivity 6.81
- HTR4 (5-hydroxytryptamine receptor 4): biochemical pActivity 6.81
- HTR5A (5-hydroxytryptamine receptor 5A): biochemical pActivity 6.81
- HTR5BP (5-hydroxytryptamine receptor 5B, pseudogene): biochemical pActivity 6.81
- HTR6 (5-hydroxytryptamine receptor 6): biochemical pActivity 6.81
- HTR7 (5-hydroxytryptamine receptor 7): biochemical pActivity 6.81

Compound: PD020028
